EP300 MCF-7 hg19
Homo sapiens, Enrichr library ENCODE TF ChIP-seq 2015

Set type: target genes near binding peaks of a transcription factor in ChIP experiments
Resource: http://genome.ucsc.edu/ENCODE/downloads.html

Genes (175):
OVOL2, CST6, HMGA1P7, ACAD11, KRT13, RNF223, LOC100128098, PDZK1, COBLL1, NEAT1, MICOS10-NBL1, AMOTL2, TBL1X, IKBKG, MIR24-2, FHIP2A, TJP1, STAT3, GPC6, ABCC11, SSBP2, TMPRSS11F, KDM4B, SERPINA3, TPD52L1,
NFYB, TDRD9, MPST, CHPT1, MIR3150A, ESRP1, DSCAM-AS1, PRSS27, MIR4492, ZNF185, MIR23AHG, TCIRG1, KAT6A, MAT1A, HSPA4, DMPK, NAB2, ITGB2, USPL1, KCNG3, ZNRF1, ESR1, DLGAP1-AS1, LY6E-DT, NFE2L2,
NOP14-AS1, AQP3, VPS26C, PRSS22, KLF10, MIR4669, ANKRD2, CD55, BCL9L, TRIQK, MIDEAS, GCOM1, MIR4505, MIR4530, SEMA3B, SGK3, STAT1, FREM2, FOXA1, KCNK6, SPTSSB, LOC100130264, HES1, MALAT1, SERPINA1,
SEMA3C, DNAJC5B, ELF1, AGR3, ANKRD1, CTNNA1, LOC100128361, RASEF, LOC100130880, SNORA11B, MBOAT1, TMEM105, CIB3, MICOS10, CCN5, LSMEM1, DOK7, MIR4469, LOC647323, SLC37A3, LINC00862, CCDC159, NR2F2, MIR4429, ZNF341,
MISP, LOC100506810, MYZAP, PA2G4P4, TNFSF15, EOLA2, MIR23A, SLC25A24, CCND1, LOC100288748, STC2, GNB2, ISG20, DCAF4, SYT8, BATF, ME3, NT5DC3, IL24, SULT2B1, FBP1, ZBTB7B, CAP2, MS4A7, LOC100272228,
CRKL, LY6E, SRI, TMEM205, GUSB, GREB1, MIR1538, S100A10, EPS8, MIR27A, MIR4472-2, TST, MIR326, FMN1, GRHL1, TIPARP, LOC100288122, ST6GALNAC1, ARHGAP40, TFF1, NFAT5, C1QTNF6, AKAP1, SYP, MACC1,
PTPRE, RBL2, KRTAP3-1, MOB4, FKBP4, BTG1, PIK3R3, ADARB1, BNC1, MSMB, PAPSS2, TIPARP-AS1, ESRP2, VANGL2, GPRC5A, CUEDC1, KEAP1, PTH1R, SSR4P1, HNRNPA0, LOC100506190, MIR3150B, S100P, LOC374443, LOC100129716
